exit glial cell
Drosophila melanogaster, Alliance of Genome Resources curated wild-type expression

A surface associated glial cell that is associated with the exit point of a nerve from the central nervous system.

Identifier: FBbt:00001253
Parent terms: is a PNS glial cell
Child terms with annotated genes: larval exit glial cell (1); embryonic peripheral glial cell 1 (4); embryonic peripheral glial cell 2 (7); embryonic peripheral glial cell 3 (6)

Genes expressed here (14):
- CG15203 (uncharacterized protein): (embryonic stage 16, RNA in situ) PMID:18028914
- Dr (Drop): (embryonic stage 16, in situ reporter) PMID:9272951
- fray (frayed): (embryonic stage 17, RNA in situ) PMID:11163267
- Gli (Gliotactin): (embryonic stage, RNA in situ) PMID:7539719; (embryonic stage, in situ reporter) PMID:7539719; 1 more
- hbs (hibris): (embryonic stage 14, RNA in situ) PMID:11684662; (embryonic stage 15, RNA in situ) PMID:11684662; 6 more
- Lac (Lachesin): (embryonic stage 16, in situ reporter) PMID:16682215; (embryonic stage 15, in situ reporter) PMID:16682215
- LamC (Lamin C): (embryonic stage 16, immunohistochemistry) PMID:7593280
- loco (locomotion defects): (embryonic stage 15, in situ reporter) PMID:8033206; (embryonic stage 14, in situ reporter) PMID:8033206; 3 more
- Nrg (Neuroglian): (embryonic stage 16, immunohistochemistry) PMID:16682215; (embryonic stage 15, immunohistochemistry) PMID:16682215
- Nrx-IV (Neurexin IV): (embryonic stage 15, immunohistochemistry) PMID:16682215
- pasi1 (pasiflora 1): (embryonic stage 16, RNA in situ) PMID:26329602
- pasi2 (pasiflora 2): (embryonic stage 16, RNA in situ) PMID:26329602
- repo (reversed polarity): (embryonic stage, immunohistochemistry) PMID:7768175; (embryonic stage, immunohistochemistry) PMID:7607085; 8 more
- unc-5 (unc-5): (embryonic stage 14, RNA in situ) PMID:11719202; (embryonic stage 17, RNA in situ) PMID:11719202; 2 more

Further genes annotated to more specific terms (10):
- bero (belly roll)
- Fie (Fire exit)
- H15 (H15)
- lbe (ladybird early)
- lig (lingerer)
- nej (nejire)
- Ntan1 (N-terminal amidohydrolase 1)
- svp (seven up)
- wg (wingless)
- zfh1 (Zn finger homeodomain 1)
